# congenital dyserythropoietic anemia type IVa

Organism: Xenopus tropicalis
Source: Alliance of Genome Resources disease annotations
Evidence codes: IEA electronic annotation

A congenital dyserythropoietic anemia characterized by ineffective erythropoiesis and hemolysis resulting in anemia and abnormal erythroblast morphology that has material basis in heterozygous mutation in the KLF1 gene on chromosome 19p13.13.

Associated genes (1):
- LOC101734132 (Krueppel-like factor 1): implicated via orthology, IEA based on KLF1 (Hsa)

Identifier: DOID:0111400
Synonyms: ANEMIA, CONGENITAL, WITH HEREDITARY PERSISTENCE OF FETAL AND EMBRYONIC HEMOGLOBIN; CDA due to KLF1 mutation; CDAN4A; CDA, type IVa; congenital dyserythropoietic anaemia due to KLF1 mutation; congenital dyserythropoietic anemia due to KLF1 mutation
Parent terms: is a autosomal dominant disease; is a congenital dyserythropoietic anemia
